Disease: spinocerebellar ataxia 10
Species: Xenopus tropicalis
Database: Alliance of Genome Resources disease annotations
Description: An autosomal dominant cerebellar ataxia that is characterized by gait ataxia, upper-limb ataxia, dysarthria and dysphagia, has material basis in mutation in the ATXN10 gene.
Identifier: DOID:0050960
Synonyms: ATXN10-RELATED DISORDER; SCA10; spinocerebellar ataxia type 10
Parent terms: is a autosomal dominant cerebellar ataxia
Evidence codes: IEA electronic annotation

Associated genes (1):
- atxn10 (ataxin 10): implicated via orthology, IEA based on ATXN10 (Hsa)
